Organism: Macaca mulatta
Source: Gene Ontology annotations
Aspect: molecular function
Evidence codes: IEA electronic annotation

Genes annotated directly: enables, IEA (87):
A0A5F7ZH34 A0A5F7ZNA4 COQ6 CYP11A1 CYP11B1 CYP11B2 CYP17A1 CYP19A1 CYP1A1 CYP1A2 CYP1B1 CYP1D1 CYP20A1 CYP21A2 CYP24A1 CYP26A1 CYP26B1 CYP26C1 CYP27A1 CYP27B1 CYP27C1 CYP2A23 CYP2A24 CYP2A26 CYP2A29
CYP2B6 CYP2C18 CYP2C19 CYP2C76 CYP2C8 CYP2C9 CYP2C93 CYP2D6 CYP2E1 CYP2F1 CYP2G2 CYP2J2 CYP2R1 CYP2S1 CYP2U1 CYP2W1 CYP39A1 CYP3A4 CYP3A43 CYP3A5 CYP3A7 CYP46A1 CYP4A11 CYP4A45 CYP4B1
CYP4F11 CYP4F12 CYP4F22 CYP4F8 CYP4V2 CYP4X1 CYP51A1 CYP7A1 CYP7B1 CYP8B1 EGLN1 EGLN2 EGLN3 F6Z1B3 KRIT1 LOC114675607 LOC678688 LOC678691 LOC719317 NOS1 OGFOD1 OGFOD2 OGFOD3 P3H1 P3H2
P3H3 P4HA1 P4HA2 P4HA3 P4HTM PLOD1 PLOD2 PLOD3 PTGIS PTGS1 PTGS2 TBXAS1

Further genes annotated to more specific terms (106):
- A0A1D5QI20
- A0A5F7ZXV8
- AGMO (alkylglycerol monooxygenase)
- AKR1C1 (aldo-keto reductase family 1, member C1 (dihydrodiol dehydrogenase 1; 20-alpha (3-alpha)-hydroxysteroid dehydrogenase))
- AKR1C2 (aldo-keto reductase family 1, member C2)
- AKR1D1 (aldo-keto reductase family 1 member D1)
- ALKBH1 (alkB homolog 1, histone H2A dioxygenase)
- ALKBH2 (alkB homolog 2, alpha-ketoglutarate dependent dioxygenase)
- ALKBH3 (alkB homolog 3, alpha-ketoglutarate dependent dioxygenase)
- ALKBH4 (alkB homolog 4, lysine demethylase)
- ALKBH5 (alkB homolog 5, RNA demethylase)
- ALKBH6 (alkB homolog 6)
- ALKBH7 (alkB homolog 7)
- ALKBH8 (alkB homolog 8, tRNA methyltransferase)
- ASPH (aspartate beta-hydroxylase)
- BBOX1 (gamma-butyrobetaine hydroxylase 1)
- CH25H (cholesterol 25-hydroxylase)
- CMAH (cytidine monophospho-N-acetylneuraminic acid hydroxylase)
- COQ7 (coenzyme Q7, hydroxylase)
- CTHRC1 (collagen triple helix repeat containing 1)
- DBH (dopamine beta-hydroxylase)
- DEGS1 (delta 4-desaturase, sphingolipid 1)
- DEGS2 (delta 4-desaturase, sphingolipid 2)
- DOHH (deoxyhypusine hydroxylase)
- FA2H (fatty acid 2-hydroxylase)
- FADS1 (fatty acid desaturase 1)
- FADS2 (fatty acid desaturase 2)
- FADS2B (fatty acid desaturase 2B)
- FADS3 (fatty acid desaturase 3)
- FAXDC2 (fatty acid hydroxylase domain containing 2)
- FMO1 (flavin containing dimethylaniline monoxygenase 1)
- FMO2 (flavin containing dimethylaniline monoxygenase 2)
- FMO3 (flavin containing dimethylaniline monoxygenase 3)
- FMO4 (flavin containing dimethylaniline monoxygenase 4)
- FMO5 (flavin containing dimethylaniline monoxygenase 5)
- FTO (FTO alpha-ketoglutarate dependent dioxygenase)
- HIF1AN (hypoxia inducible factor 1 subunit alpha inhibitor)
- HMOX1 (heme oxygenase 1)
- HMOX2 (heme oxygenase 2)
- HR (HR lysine demethylase and nuclear receptor corepressor)
- HSPBAP1 (HSPB1 associated protein 1)
- JMJD4 (jumonji domain containing 4)
- JMJD6 (jumonji domain containing 6, arginine demethylase and lysine hydroxylase)
- JMJD7 (jumonji domain containing 7)
- KDM1A (lysine demethylase 1A)
- KDM1B (lysine demethylase 1B)
- KDM2A (lysine demethylase 2A)
- KDM2B (lysine demethylase 2B)
- KDM3A (lysine demethylase 3A)
- KDM3B (lysine demethylase 3B)
- KDM4A (lysine demethylase 4A)
- KDM4B (lysine demethylase 4B)
- KDM4C (lysine demethylase 4C)
- KDM4D (lysine demethylase 4D)
- KDM5A (lysine demethylase 5A)
- KDM5B (lysine demethylase 5B)
- KDM5C (lysine demethylase 5C)
- KDM5D (lysine demethylase 5D)
- KDM6A (lysine demethylase 6A)
- KDM6B (lysine demethylase 6B)
- KDM7A (lysine demethylase 7A)
- KDM8 (lysine demethylase 8)
- KMO (kynurenine 3-monooxygenase)
- LOC711440 (aldo-keto reductase family 1 member C3)
- LOC722496 (aldo-keto reductase family 1 member C8)
- METTL3 (methyltransferase 3, N6-adenosine-methyltransferase complex catalytic subunit)
- METTL4 (methyltransferase 4, N6-adenosine)
- MICAL1 (microtubule associated monooxygenase, calponin and LIM domain containing 1)
- MICAL2 (microtubule associated monooxygenase, calponin and LIM domain containing 2)
- MICAL3 (microtubule associated monooxygenase, calponin and LIM domain containing 3)
- MOXD1 (monooxygenase DBH like 1)
- MSMO1 (methylsterol monooxygenase 1)
- NOS2 (nitric oxide synthase 2)
- NOS3 (nitric oxide synthase 3)
- P4HB (prolyl 4-hydroxylase subunit beta)
- PAH (phenylalanine hydroxylase)
- PAM (peptidylglycine alpha-amidating monooxygenase)
- PCBD1 (pterin-4 alpha-carbinolamine dehydratase 1)
- PHF2 (PHD finger protein 2)
- PHF8 (PHD finger protein 8)
- PHYH (phytanoyl-CoA 2-hydroxylase)
- PHYHD1 (phytanoyl-CoA dioxygenase domain containing 1)
- PLA2G4B (phospholipase A2 group IVB)
- RAD23A (RAD23 homolog A, nucleotide excision repair protein)
- RAD23B (RAD23 homolog B, nucleotide excision repair protein)
- RIOX1 (ribosomal oxygenase 1)
- RIOX2 (ribosomal oxygenase 2)
- RSBN1 (round spermatid basic protein 1)
- SC5D (sterol-C5-desaturase)
- SCD (stearoyl-CoA desaturase)
- SCD5 (stearoyl-CoA desaturase 5)
- SQLE (squalene epoxidase)
- TET1 (tet methylcytosine dioxygenase 1)
- TET2 (tet methylcytosine dioxygenase 2)
- TET3 (tet methylcytosine dioxygenase 3)
- TH (tyrosine hydroxylase)
- TMLHE (trimethyllysine hydroxylase, epsilon)
- TPH1 (tryptophan hydroxylase 1)
- TPH2 (tryptophan hydroxylase 2)
- TPO (thyroid peroxidase)
- TYR (tyrosinase)
- TYRP1 (tyrosinase related protein 1)
- TYW5 (tRNA-yW synthesizing protein 5)
- UBE2V1 (ubiquitin conjugating enzyme E2 V1)
- USP30 (ubiquitin specific peptidase 30)
- UTY (ubiquitously transcribed tetratricopeptide repeat containing, Y-linked)

GO term: oxidoreductase activity, acting on paired donors, with incorporation or reduction of molecular oxygen
Catalysis of an oxidation-reduction (redox) reaction in which hydrogen or electrons are transferred from each of two donors, and molecular oxygen is reduced or incorporated into a donor.
Identifier: GO:0016705
Parent terms: is a oxidoreductase activity
Child terms with annotated genes: cholesterol 25-hydroxylase activity (1); prostaglandin-endoperoxide synthase activity (3); steroid 7-alpha-hydroxylase activity (3); arachidonate monooxygenase activity (18); retinoic acid 4-hydroxylase activity (6); 25-hydroxycholecalciferol-24-hydroxylase activity (1); 3-demethoxyubiquinol 3-hydroxylase activity (1); 2-oxoglutarate-dependent dioxygenase activity (72); oxidoreductase activity, acting on paired donors, with incorporation or reduction of molecular oxygen, NAD(P)H as one donor, and incorporation of one atom of oxygen (22); oxidoreductase activity, acting on paired donors, with incorporation or reduction of molecular oxygen, reduced flavin or flavoprotein as one donor, and incorporation of one atom of oxygen (49); oxidoreductase activity, acting on paired donors, with incorporation or reduction of molecular oxygen, reduced iron-sulfur protein as one donor, and incorporation of one atom of oxygen (9); oxidoreductase activity, acting on paired donors, with incorporation or reduction of molecular oxygen, reduced pteridine as one donor, and incorporation of one atom of oxygen (6); oxidoreductase activity, acting on paired donors, with incorporation or reduction of molecular oxygen, reduced ascorbate as one donor, and incorporation of one atom of oxygen (3); oxidoreductase activity, acting on paired donors, with incorporation or reduction of molecular oxygen, another compound as one donor, and incorporation of one atom of oxygen (8); oxidoreductase activity, acting on paired donors, with oxidation of a pair of donors resulting in the reduction of molecular oxygen to two molecules of water (10); deoxyhypusine monooxygenase activity (1); omega-6 fatty acid desaturase activity (1); all-trans retinol 3,4-desaturase activity (1); all-trans retinal 3,4-desaturase activity (1); all-trans retinoic acid 3,4-desaturase activity (1); linoleic acid epoxygenase activity (1); FAD-dependent H3K4me/H3K4me3 demethylase activity (2); halogenase activity (1)
